Factor: NFAT5 (nuclear factor of activated T cells 5)
Species: Homo sapiens
Database: ChIP-Atlas target genes
Method: ChIP-seq peaks within 1 kb of the transcription start site, averaged over public experiments; at most 1,000 genes are listed

Genes ranked by mean peak score (1000):
NPAS4, XKR7, IQSEC3, HTR5A, CELSR3, RAB37, CPLX2, L1CAM, MTRNR2L2, GLRA1, SCRT1, RANBP3, EPHA10, SNAP25, CHGB, MTRNR2L8, BARHL1, NTSR2, LEMD3, SST, GCFC2, KDM3A, ANK1, SCRT2, PCNA,
HES3, KLF11, SLC12A5, MAPK8IP2, PTPRN, SCGN, SLC7A6OS, PRMT7, EPM2A, RBM28, VWC2L, PTPRS, MRPL45, HMGA1, CCDC92B, GDAP1L1, MTRNR2L9, TRIM44, KCNK12, CDIP1, DNAJC11, VGF, GRM1, ODC1, AATF,
HPCA, KATNA1, RFC1, CHRNB2, RNF130, HDAC2, ANKRD36, DNAJC6, UNC80, SAYSD1, USP14, ZMYND8, DHDDS, MMP24, PMVK, PIK3R3, EVI5, VRK2, MFF, OGDHL, SVOP, FANCL, MTRNR2L10, PGBD5, PMS2,
AIMP2, LHFPL5, ENO1, RGPD2, RGPD1, HECTD1, NPPB, ZFYVE27, SRRM3, WDR36, SLC39A3, DTD2, E2F6, SPOP, PDE1C, TMEM181, ITPRID2, LCLAT1, ANKRD36C, NOC3L, GTF3C3, LTV1, UTP11, IKZF3, HHIPL1,
CCDC85C, CPQ, PDHB, CRH, CEP295, MRPL3, SEZ6, PLEKHM3, RBM18, MRRF, CDC16, ARFGAP3, USPL1, HMGB1, SEZ6L2, ASPHD1, CHRM4, SLC25A21, CYB5R4, CHGA, H4C12, HDAC4, RPL31, HEMK2, CERS6,
MED31, C17orf100, CCDC88A, GTF3A, ANKAR, HES6, SLBP, PTDSS1, MTERF3, DIABLO, MARCHF4, CISD1, MNAT1, CDCA7, E2F3, SCFD1, HS3ST2, VPS29, RAD9B, CCDC88C, PRKDC, NR1D1, MCM4, NBPF1, AKAP11,
ATIC, STX16, EFHD1, PTP4A2, LRIF1, TIGD1, EIF4E2, PHF3, PIGF, CRIPT, LRRC59, HBQ1, TMEM179, SEH1L, TRA2B, ATP6V1B2, MTRNR2L6, TMX3, EBAG9, CCDC102B, RNASEH1, RSPH3, FAAH, ARSG, PAQR7,
MOGAT1, RMND5A, PET117, KAT14, TMEM106B, C10orf88, SNX5, SNRPB2, SCAMP5, MGME1, ZNF473, VRK3, ZNF783, SCAPER, BRMS1L, GJA10, PSMD3, TM9SF1, NDUFAF5, ESF1, PDE4C, KIF2A, ASPH, ZNF280D, KANSL3,
RRP1B, HSF2BP, RIOK2, SPAG4, FOXRED2, TPH2, TEX14, RAD51C, TOB1, STMN3, CNTRL, C5, STXBP6, SLC25A36, ACSL3, MIA2, GRIA2, TUBGCP3, ZCCHC7, MRPL44, TBC1D13, WDSUB1, STT3B, MIPOL1, NSFL1C,
ACAD9, ABCC6, KRI1, STK25, PSMA1, PDE3B, FAM227B, DTWD1, CHEK1, THNSL1, HEATR5A, H1-2, OPRM1, PTGES3, ISM1, EBPL, CCNJ, SRP19, PCCB, SRSF6, PUM2, TINF2, TOMM34, AKAIN1, REX1BD,
LRP2BP, ANKRD37, TMEM242, SPTSSA, NID1, NFKBIA, KANK1, RNF227, ANO10, ABHD5, NME6, RAD50, POLE4, NMS, LMCD1, HLTF, UBE2Q1, PHF20, HNF4G, USP37, HSPA9, FMNL3, CNOT9, DNAH14, DDX1,
LDHA, SOD2, SNRPB, ATP5F1E, EFCAB13, SRSF2, MFSD11, TMEM268, NSUN5, MSH5, CENPA, BCL7B, MAT1A, EZH1, AGPS, IFT56, RAD54L2, ABCA3, HMGN3, RPIA, NANP, CKLF-CMTM1, CKLF, PEX3, ADAT2,
SUGP2, ARMC6, ZBTB35, MOB4, XKR9, LACTB2, PNN, GLS2, ARL6IP1, WTAP, DHX40, CDK5RAP1, EIF3B, URGCP, UBE2D4, HAPSTR1, NPRL2, CYB561D2, H4C11, DNA2, MAPK8, MTRNR2L1, ESYT3, OXA1L, MLXIP,
CLCN7, POLR2J3, TMEM186, PSMF1, PMM2, NME1-NME2, NME1, HDDC2, GINS1, MRPL39, GGACT, EIF2D, WASHC4, SMC3, AXIN2, ZNF84, SGTA, ASNSD1, ASDURF, SYNDIG1L, TOMM5, ZNF219, AP3B2, H4C2, CTNNB1,
VARS2, CSTF1, AURKA, ZC3H7A, TRPM3, SNX9, RBM34, BICDL1, N4BP2, PGRMC2, H2BC17, H2AC17, C7orf25, SECISBP2, MRPL33, MAT2A, GPR78, CMTR2, FAM177A1, LUC7L, SRP54, USP4, TBCB, POLR2I, CC2D1A,
BRME1, ATP5MC2, WDR35, NUCLEOLIN, CCNL1, ZNF337, SCG2, INTS12, GSTCD, RABGGTA, PSMD7, MC1R, LOC112694756, GINS3, SLC7A5, RYBP, CNPY3, CIMIP6, DUS1L, DCLRE1C, PLLP, LATS1, ZNF451, PCSK9, CRLS1,
RBL1, GPR6, UBAP2L, LTAP1, ZNF770, TANK, RAMAC, NOL7, HNRNPH1, THOC3, NCOA5, H4C15, H4C14, TCFL5, UBE2D3, PAQR4, CISD2, SLC35F5, TSEN15, CACYBP, ZNF292, TASOR, HLCS, CSE1L, GOT2,
G2E3, CCDC86, AHI1, DHRS2, SLC25A10, AIP, SCG3, H1-4, AKAP10, SLX4IP, GTF3C4, EAPP, DDX31, INSR, OSTM1, ANKRD36B, TTI1, SLC35A3, RPRD1B, EXD1, CHP1, RNF187, L3HYPDH, JKAMP, TIAL1,
INO80D, GDAP1, TRMO, SMIM26, SPHK1, SLC30A6, RSL1D1, OLA1, DDX19A, COMMD2, H4C3, APOB, NGDN, CEP68, TRIM67, TIMM21, NHLRC1, NFATC3, MPHOSPH10, MCEE, FBXO15, RIF1, CPPED1, ZSCAN12, DNER,
UTS2R, NXF1, NUP50, BMS1, TRPC4AP, MITD1, LAMP1, FAN1, TMA16, THUMPD2, SEC23A, GPR158, ACBD6, TMX4, PHF1, OSCP1, AGGF1, ZNF23, STX18, PRDM10, MTF2, BSN, SNAI1, RNF145, MRPL21,
IGHMBP2, DHRS4L2, CCDC126, BAG2, ZSWIM7, TTC19, THUMPD3, TEFM, MRPL53, ID2, DGAT2, UNC13A, CPNE4, PPP1CB, NOP14, NHEJ1, NABP1, GRK4, PALB2, NET1, DCTN5, PODXL2, CPD, MTHFD1, FUS,
FRA10AC1, C15orf61, ASAH1, XKR4, KIAA1958, HNRNPF, HSDL2-AS1, PDRG1, HRH3, RBBP9, GTF2H2C_2, FAM133B, CALM2, PPME1, ELOVL3, C2CD3, SFT2D3, RPS7, NAA20, MIS18BP1, CFDP1, CDKN2C, RHOB, DLX2, COQ8A,
ZC3H6, MBIP, WASHC2C, POGK, COPS6, ACSL6, PREPL, LDAH, CCDC66, CAMKMT, AAR2, RAB3GAP2, NADK2, SLC6A5, SLC36A4, RPLP1, MSH6, KBTBD3, ERLIN1, AASDHPPT, LOC389831, DYNLRB2, DCP1A, SYP, RANBP2,
NFKBIZ, IARS1, FERMT1, ARL5A, ZC3H15, SMAD5, PYGB, DNAJA2, PGAP2, RPL5, H3C3, MTHFD2, C17orf75, ZSCAN30, HNRNPA2B1, GGA2, EIF3CL, EIF3C, CBX3, PAXBP1, EIF4A3, CDK5RAP3, TOB2, PGD, ACYP2,
ZC3H8, XRN2, SLC38A2, HUS1, GATAD2A, COPS8, PCBP2, HNRNPC, GSR, GCA, HSPE1-MOB4, HSPE1, HSPD1, CCN2, SETD6, KIF27, MSL2, GPCPD1, DYNLT2, SLC3A2, GZF1, FAAP20, ERMARD, ARL17B, ARL17A,
ANAPC11, ALYREF, VPS45, UFL1, PRPF40A, GDI2, FILIP1L, ARL6IP6, ACTL6B, UBE2V2, STK4, ZNF518A, RALGAPA1, PPM1G, GADD45A, ASAP1, SULT6B1, PNPT1, CEBPZOS, RPP21, RBM45, PRORP, PPP2R3C, PIMREG, MTX2,
CPNE9, TUBA1B, R3HDM2, NMI, MXD1, HMGCS1, GTF2H2C, EPHX2, CTBS, SPMIP6, YTHDF1, PRMT5, HNRNPDL, ENOPH1, VPS13A, NINL, INKA2, ALG1, UGGT2, TMEM169, PECR, H3C2, ALKBH2, SLC24A1, INTS14,
ADK, ACVR1C, P4HA1, ANKEF1, RRN3, NAGK, EIF2S2, WRNIP1, H3-3B, STAT3, SLC44A1, PAAF1, COCH, COA4, PTPDC1, PHYHIPL, APMAP, TARS3, RPL10A, RBM12, PSMD14, PPT1, GID8, ESD, DIDO1,
CPNE1, APPBP2, SNRPD1, RAB4A, PPP1R3C, IPO4, H2BC4, H2AC6, FAM184A, ARPP19, WDR89, EPOP, DDX50, CCDC146, PFN2, NCOA3, MTRNR2L3, KIAA1586, ITFG2, H2AC19, H2AC18, GLO1, FBXO33, FANCD2, XYLB,
SLC38A1, RPS19, OSBPL8, MBNL1, GOPC, COMMD1, CFAP36, TRMU, SRSF7, SARAF, KIF16B, DCAF10, ZGPAT, NRL, MTIF2, MEX3D, GMCL1, DDX56, ARFRP1, TCP1, MRPL18, MMADHC, LRRC37A3, GORASP2, DHRS4,
MARCHF7, KCNB1, GFPT1, DNAJC10, CILK1, RGS2, NSG2, C15orf40, SAR1B, RHBDD1, PSMD5, PRDX1, PCYOX1, MCM6, KIZ, EIF5A2, AK2, TRAPPC6B, HCRT, GNPDA2, ENOSF1, AGL, WASHC2A, TTC7A, TRMT6,
RTF2, PLEKHG4, PLAG1, MCM8, MCFD2, CHCHD7, MYBL2, MED23, MEAF6, LONP1, CATSPERD, C14orf119, BTG1, ACIN1, TMEM230, STEAP1, NEK3, IGF1R, H4C5, GDNF, ETNK1, ATAD2B, VPS16, POLR3E, PCED1A,
MTLN, PGCKA1, DDIT4, ZNFX1, TFB1M, SERPINB1, PPP3CC, NDUFS7, IDH3B, FBXW4, DDX18, AGK, WDR45B, VDAC3, SMARCD2, RBBP6, LRRC10B, HM13, ARL14EP, TACO1, SUGCT, SF3A2, PLEKHJ1, PCNX4, MPLKIP,
DPP10, TMEM237, TM7SF3, TCAIM, SUPT3H, SNF8, EZR, COG7, RIOK1, PTPRA, MGA, KCNH1, CCDC83, CAGE1, LRP6, KIFC1, IREB2, QTMAN, TMEM18, PARG, KPNA2, COPS7A, VTA1, RPP40, RPL37A,
PTCD3, POLR1A, NMBR, KCTD13, IRF9, HPS5, GTF2H1, ADI1, GCHFR, EXO5, EEF1AKMT1, DUSP28, CWC25, ANKMY1, THAP5, TFAM, RAB11FIP5, PTP4A1, NUDCD2, HMMR, DNAJB9, FAABTP, NCK1, DHRS4L1, C1orf53,
ADGRG6, MCUR1, LRP12, KCNH6, FEM1B, TSLIG3B, CDC27, CCT4, SLTM, SLC30A5, RPS6, NAE1, MTHFS, MICA, IMPDH2, ERCC4, AMER3, ZNF341, RAP2B, NR1D2, NKIRAS1, METTL2A, INTS2, ATRN, VWA8,
SRSF1, PMS1, PKP4, ORMDL1, CCDC107, BMP4, ZNF644, SPOPL, PSMA6, NFE2L2, KLHL9, G6PC3, FGFBP3, COQ2, CD320, TSLIG1, TRIM8, TMEM117, RBBP4, FRG1, CTNNBL1, ARFGEF2, USP42, PSME4, COPB1,
ZNF501, ZNF343, XRCC5, PTPN1, PROSER1, NHLRC3, LUC7L3, GTF2H2, SUPT7L, SLC4A1AP, PDCD2, ESCO1, CNPPD1, CCT2, AURKAIP1, ZSCAN25, SRSF5, PLOD1, FAM228B, ZFR, XPO5, UBE2E3, TTC17, SLF2, POLH,
NPDC1, MCU, CUL4A, ATP5MC3, VCPKMT, UCKL1, GALK2, SOD1, PM20D2, NT5DC1, MCM3, HBS1L, DNPH1, COX18, BLOC1S6, YPEL1, TSGA10, SUV39H2, PDP2, IGFBP4, GMNN, C2orf15, ZNF628, SGF29, RSRC1,
NOCT, INPP1, SMAD2, PHOSPHO2, PC, NUDT4, NUDT3, KCNS2, CFAP210, RTTN, PYURF, PIGY, PFN4, HERC3, FAM120B, DCAF11, CKS2, C2CD2, ZSCAN26, SLC35B3, SLC25A13, KAT5, HEXA, CLTC, CALM1
